Organism: Sus scrofa
Source: Gene Ontology annotations
Aspect: molecular function
Evidence codes: IBA biological aspect of ancestor; IEA electronic annotation

Genes annotated directly (1):
- ALG6 (ALG6 alpha-1,3-glucosyltransferase): enables, IEA; IBA

GO term: dolichyl pyrophosphate Man9GlcNAc2 alpha-1,3-glucosyltransferase activity
Catalysis of the addition of the first glucose residue to the lipid-linked oligosaccharide precursor for N-linked glycosylation; the transfer of glucose from dolichyl phosphate glucose (Dol-P-Glc) on to the lipid-linked oligosaccharide Man(9)GlcNAc(2)-PP-Dol.
Identifier: GO:0042281
Synonyms: dolichyl-P-Glc:Man9GlcNAc2-PP-dolichyl glucosyltransferase activity
Parent terms: is a dolichyl-phosphate-glucose-glycolipid alpha-glucosyltransferase activity
